Organism: Dictyostelium discoideum
Source: Gene Ontology annotations
Aspect: biological process
Evidence codes: IEA electronic annotation; IMP mutant phenotype

Genes annotated directly (2):
- mhcA (myosin II heavy chain): involved in, IMP PMID:18388319; IEA
- myoA (class I myosin): involved in, IEA

Further genes annotated to more specific terms (8):
- corB (WD-40 repeat-containing protein)
- gcA (guanylyl cyclase)
- myoB (class I myosin)
- myoF (class I myosin)
- rasC (Ras GTPase)
- regA (cAMP phosphodiesterase)
- sgcA (guanylyl cyclase)
- sglA (S1P lyase)

GO term: pseudopodium retraction
The myosin-based contraction and retraction of a pseudopodium.
Identifier: GO:0031270
Parent terms: is a cellular component disassembly; is a pseudopodium organization
Child terms with annotated genes: lateral pseudopodium retraction (9)
